mesoderm morphogenesis
Homo sapiens, Gene Ontology annotations

The process in which the anatomical structures of the mesoderm are generated and organized.

Identifier: GO:0048332
Parent terms: is a tissue morphogenesis; part of mesoderm development
Child terms with annotated genes: mesoderm formation (34); paraxial mesoderm morphogenesis (2); lateral mesoderm morphogenesis (2); intermediate mesoderm morphogenesis (1)
Aspect: biological process
Evidence codes: IMP mutant phenotype

Genes annotated directly (1):
- TBX3 (T-box transcription factor 3): involved in, IMP PMID:9207801

Further genes annotated to more specific terms (34):
- AHDC1 (AT-hook DNA binding motif containing 1)
- APELA (apelin receptor early endogenous ligand)
- BMP4 (bone morphogenetic protein 4)
- BMPR2 (bone morphogenetic protein receptor type 2)
- CRB2 (crumbs cell polarity complex component 2)
- EOMES (eomesodermin)
- EYA2 (EYA transcriptional coactivator and phosphatase 2)
- FGFR2 (fibroblast growth factor receptor 2)
- FOXC1 (forkhead box C1)
- HMGA2 (high mobility group AT-hook 2)
- HOXA11 (homeobox A11)
- ITGA2 (integrin subunit alpha 2)
- ITGA3 (integrin subunit alpha 3)
- ITGA8 (integrin subunit alpha 8)
- ITGB1 (integrin subunit beta 1)
- ITGB3 (integrin subunit beta 3)
- ITGB4 (integrin subunit beta 4)
- KDM6B (lysine demethylase 6B)
- KLF4 (KLF transcription factor 4)
- MESP1 (mesoderm posterior bHLH transcription factor 1)
- MESP2 (mesoderm posterior bHLH transcription factor 2)
- MIR145 (microRNA 145)
- MSGN1 (mesogenin 1)
- PAX2 (paired box 2)
- SCX (scleraxis bHLH transcription factor)
- SIX2 (SIX homeobox 2)
- SMAD2 (SMAD family member 2)
- SNAI1 (snail family transcriptional repressor 1)
- TAF10 (TATA-box binding protein associated factor 10)
- TBX19 (T-box transcription factor 19)
- TBX20 (T-box transcription factor 20)
- TBXT (T-box transcription factor T)
- TRIM15 (tripartite motif containing 15)
- WLS (Wnt ligand secretion mediator)
